GO term: dipeptide import across plasma membrane
Species: Candida dubliniensis CD36
Database: Gene Ontology annotations
Description: The directed movement of a dipeptide from outside of a cell, across the plasma membrane and into the cytosol.
Identifier: GO:0140206
Parent terms: is a dipeptide transmembrane transport; is a oligopeptide import across plasma membrane
Aspect: biological process
Evidence codes: IEA electronic annotation

Genes annotated directly (1):
- PTR22 (Ptr22p): acts upstream of or within, IEA
